microRNA set: C1orf226
Species: Homo sapiens
Database: miEAA, miRTarBase mature

microRNAs (23):
- hsa-miR-4726-5p
- hsa-miR-199b-5p
- hsa-miR-3150b-3p
- hsa-miR-766-5p
- hsa-miR-6838-5p
- hsa-miR-15a-5p
- hsa-miR-4784
- hsa-miR-765
- hsa-miR-497-5p
- hsa-miR-4640-5p
- hsa-miR-15b-5p
- hsa-miR-3918
- hsa-miR-7847-3p
- hsa-miR-195-5p
- hsa-miR-4302
- hsa-miR-6895-5p
- hsa-miR-6894-5p
- hsa-miR-16-5p
- hsa-miR-933
- hsa-miR-7154-3p
- hsa-miR-199a-5p
- hsa-miR-648
- hsa-miR-424-5p
